Gene list: Roussy-Levy Syndrome (Disorder)
Species: Homo sapiens
Database: Harmonizome dataset DisGeNET Gene-Disease Associations
Link: https://www.disgenet.org/browser/0/1/0/C0205713
Set type: disease
Association: gene-disease associations curated from genetic association studies
Measurement: genetic association by data aggregation from genome-wide association and other genetic association studies

Genes (26):
- COX6A1 (cytochrome c oxidase subunit 6A1)
- DHTKD1 (dehydrogenase E1 and transketolase domain containing 1)
- DYNC1H1 (dynein cytoplasmic 1 heavy chain 1)
- EGR2 (early growth response 2)
- FGD4 (FYVE, RhoGEF and PH domain containing 4)
- FIG4 (FIG4 phosphoinositide 5-phosphatase)
- FXN (frataxin)
- GARS1 (glycyl-tRNA synthetase 1)
- GDAP1 (ganglioside induced differentiation associated protein 1)
- GJB1 (gap junction protein beta 1)
- HOXD10 (homeobox D10)
- KIF1B (kinesin family member 1B)
- LMNA (lamin A/C)
- LRSAM1 (leucine rich repeat and sterile alpha motif containing 1)
- MFN2 (mitofusin 2)
- MORC2 (MORC family CW-type zinc finger 2)
- MPZ (myelin protein zero)
- MTMR2 (myotubularin related protein 2)
- NDRG1 (N-myc downstream regulated 1)
- NEFL (neurofilament light chain)
- PMP22 (peripheral myelin protein 22)
- SBF2 (SET binding factor 2)
- SH3TC2 (SH3 domain and tetratricopeptide repeats 2)
- SLC12A6 (solute carrier family 12 member 6)
- SLC25A46 (solute carrier family 25 member 46)
- TRPV4 (transient receptor potential cation channel subfamily V member 4)
